microRNA set: Hk2
Species: Mus musculus
Database: miEAA, NPInter mature

microRNAs (11):
mmu-miR-496a-3p mmu-miR-1961 mmu-miR-1955-5p mmu-miR-1903 mmu-miR-615-3p mmu-miR-98-5p mmu-miR-695 mmu-miR-202-3p mmu-miR-139-3p mmu-miR-676-3p mmu-miR-877-3p
